# polyphosphate metabolic process

Organism: Pseudomonas aeruginosa PAO1
Source: Gene Ontology annotations
Aspect: biological process
Evidence codes: IEA electronic annotation

The chemical reactions and pathways involving a polyphosphate, the anion or salt of polyphosphoric acid.

Genes annotated directly (1):
- PA3455 (hypothetical protein): involved in, IEA

Further genes annotated to more specific terms (3):
PA5422, ppk, ppx

Identifier: GO:0006797
Synonyms: polyphosphate metabolism
Parent terms: is a phosphorus metabolic process; is a oxoacid metabolic process
Child terms with annotated genes: polyphosphate catabolic process (2); polyphosphate biosynthetic process (1)
